Organism: Homo sapiens
Source: miEAA, miRWalk GO mature

microRNAs (13):
- hsa-miR-1-3p
- hsa-let-7b-5p
- hsa-miR-101-3p
- hsa-miR-193b-3p
- hsa-miR-181a-5p
- hsa-miR-335-5p
- hsa-miR-338-3p
- hsa-miR-26b-5p
- hsa-miR-21-5p
- hsa-miR-3943
- hsa-miR-18a-3p
- hsa-miR-9-5p
- hsa-miR-155-5p

microRNA set: GO0010633 negative regulation of epithelial cell migration
